Organism: Homo sapiens
Source: CellMarker 2.0
Tissue: Undefined
Condition: Melanoma (circulating)

Marker genes (2):
- ITGA2 (integrin subunit alpha 2): reported as CD49B; experiment (PMID 32426497)
- NT5E (5'-nucleotidase ecto): reported as CD73; experiment (PMID 32426497)

Cell type: Proangiogenic B cell, Undefined, Melanoma (circulating)
Papers: A novel proangiogenic B cell subset is increased in cancer and chronic inflammation. Science advances 2020 (PMID 32426497)
